Set: ABC-2 type transporter
Species: Saccharomyces cerevisiae
Database: YeastEnrichr library InterPro Domains 2019
Set type: genes whose proteins contain a domain or belong to a family

Genes (9):
ADP1, AUS1, PDR10, PDR11, PDR12, PDR15, PDR18, PDR5, SNQ2
